labyrinthitis
Rattus norvegicus, Alliance of Genome Resources disease annotations

An otitis interna which involves inflammation of the labyrinths.

Identifier: DOID:1468
Synonyms: labyrinthitides
Parent terms: is a otitis interna; is a Otitis
Evidence codes: IEP expression pattern

Associated genes (1):
- Il10ra (interleukin 10 receptor subunit alpha): marker, IEP PMID:25780042
